# GO0016514 swi snf complex

Organism: Homo sapiens
Source: miEAA, miRWalk GO mature

microRNAs (64):
hsa-let-7b-5p, hsa-let-7c-5p, hsa-let-7e-5p, hsa-let-7f-5p, hsa-miR-1-3p, hsa-miR-100-5p, hsa-miR-101-3p, hsa-miR-103a-3p, hsa-miR-106a-5p, hsa-miR-106b-5p, hsa-miR-124-3p, hsa-miR-125b-5p, hsa-miR-1260b, hsa-miR-130b-3p, hsa-miR-132-3p, hsa-miR-149-5p, hsa-miR-155-5p, hsa-miR-16-5p, hsa-miR-17-5p, hsa-miR-181a-2-3p, hsa-miR-186-5p, hsa-miR-18a-3p, hsa-miR-18a-5p, hsa-miR-192-5p, hsa-miR-193b-3p,
hsa-miR-199a-3p, hsa-miR-199a-5p, hsa-miR-19b-3p, hsa-miR-20a-5p, hsa-miR-21-5p, hsa-miR-212-3p, hsa-miR-215-5p, hsa-miR-221-3p, hsa-miR-222-3p, hsa-miR-223-3p, hsa-miR-23b-3p, hsa-miR-24-3p, hsa-miR-25-3p, hsa-miR-26a-5p, hsa-miR-26b-5p, hsa-miR-296-3p, hsa-miR-29b-3p, hsa-miR-30c-5p, hsa-miR-320a-3p, hsa-miR-324-3p, hsa-miR-324-5p, hsa-miR-328-3p, hsa-miR-331-3p, hsa-miR-335-5p, hsa-miR-342-5p,
hsa-miR-34a-5p, hsa-miR-423-3p, hsa-miR-425-5p, hsa-miR-484, hsa-miR-615-3p, hsa-miR-675-5p, hsa-miR-7-5p, hsa-miR-744-5p, hsa-miR-877-3p, hsa-miR-92a-3p, hsa-miR-92b-3p, hsa-miR-93-5p, hsa-miR-98-5p, hsa-miR-99a-5p
